Transcription factor: ZNF513 (zinc finger protein 513)
Species: Homo sapiens
Database: ChEA3 tissue library, cervix
Content: genes co-expressed with the factor in samples of this tissue

Co-expressed genes (300):
PHRF1, PHF1, MED16, FBRS, CORO1B, FAM53B, MOB2, MIDN, CHMP1A, LLGL1, KEAP1, NECTIN2, HS6ST1, CNOT12, PIP5K1C, MEX3D, TRADD, R3HDM4, GNA11, ATXN7L3, TMEM79, MAP3K6, TMEM259, TNRC18, PPP1R12C,
ZC3H3, BOK, SIPA1, RGL2, CEP170B, SBNO2, CIC, CHID1, SLC75A1, ZNF282, STARD3, ZC3H7B, BAX, MYO1C, RANBP3, CSNK1G2, GMEB2, GIPC1, MAPK7, DAB2IP, DGKQ, TOLLIP, DAPK3, PLEKHG5, ADRM1,
HIP1R, DGKZ, EEIG1, CD151, ARRDC1, KHSRP, HDAC7, MED15, TRIM28, CTSD, LRP10, KLHL21, NCDN, LRCH4, ERBB2, ARHGEF18, PLXNB3, RNPEPL1, SNRNP70, ATG4D, UPF1, ARHGEF10L, RHBDF1, PTOV1, RAI1,
ZBTB7B, ABHD17A, EGLN2, XAB2, CDC42EP4, PARP10, FGFR3, BAIAP2, ZGPAT, DTX2, REXO1, MTCH1, TRIM8, PTBP1, DCAF15, CENPB, PLEKHN1, OGFR, RAB35, BCAR1, PPP6R1, RIC8A, SCAF1, PRMT1, TYK2,
AKT1, KLF16, GTPBP6, STK40, ANAPC2, AGAP3, STK11IP, PRRC2A, RNH1, PLXNB1, RELB, NOTCH1, PNPLA6, KCTD5, PFKL, UBXN6, PCGF2, ARHGAP27, GRK2, RAB11B, GAK, USP20, HS1BP3, CSK, XXBAC-BPG246D15.9,
MAP3K11, PML, PGAP3, MTSS2, PSKH1, SCARF2, SLC25A25, HCFC1, MAP1S, NIBAN2, MPND, PLXNA1, RAB11FIP3, MKNK2, ZBTB4, RARG, WDR18, EPS8L2, VPS37C, TMEM129, POLR2A, MBD1, RGS14, SEPTIN9, FOSL2,
ARHGAP4, RAVER1, CD81, MINK1, SLC66A2, LYPLA2, ZYX, PGAP6, PLD2, DGCR2, BICRA, GPSM1, DNM2, TMEM132A, AMN, ZNF787, VAC14, FBXW5, CTBP1, ARHGAP23, NCLN, MAPKAPK2, ARFGAP1, MIB2, ST14,
UBE2J2, SLC4A11, DVL3, FHIP2B, U2AF2, DTX2P1, PTPN23, JUP, H2AX, NRBP1, UBTF, KDM4B, ISYNA1, CTU2, SDCBP2, TBKBP1, JUND, CACTIN, PER1, ITPKC, BAG6, VANGL2, ZBTB17, DNAJB2, NRARP,
LRP3, EPHA2, SACK1H, MAML1, RANGAP1, CCDC71, CASZ1, RBM38, DVL1, PKP3, ARHGAP45, TESK1, TNFRSF18, NSMF, SH3GL1, AAMP, SLC38A10, XKR8, ZDHHC8, SPSB1, ARHGEF1, TFE3, EGFL7, ERF, MBD6,
STRN4, CADM4, CORO7, ALDH4A1, TSPAN4, ZDHHC18, AP5Z1, PRKD2, LIMD2, FZR1, ORMDL3, IP6K1, BTBD2, GNB2, FRMD8, WDR1, TMEM222, PNPLA2, FBRSL1, ABHD16B, KCTD2, DYRK1B, PDLIM7, CPTP, BCL9L,
XIRP1, PHC2, SHB, ZFAND3, ZNF703, MAP3K10, ZNF512B, ARHGDIA, LMNA, INAFM1, NDST1, CLDN4, TMUB1, CDC34, SMARCD2, COL9A2, SGSM3, SOX21, BAK1, ZDHHC5, ROBO3, CCAR2, BRPF3, INPP5E, FBXL14,
RNF31, SHKBP1, GPR137, TTYH3, ZNF598, IRF2BP1, AP2A1, SH2B2, SPRY4, LIME1, LRRC8A, CH507-9B2.5, RAPGEFL1, UBTD1, GTPBP1, TNK2, DBN1, ARAP1, COPE, HELZ2, PITPNM1, MICALL2, GZMM, CCDC97, TEAD3
